Disease: congenital leptin deficiency
Species: Xenopus laevis
Database: Alliance of Genome Resources disease annotations
Description: A syndrome characterized by severe early-onset obesity, hyperphagia, hypogonadotropic hypogonadism, and neuroendocrine and metabolic dysfunction that has material basis in homozygous or compound heterozygous mutation in LEP on chromosome 7q32.1.
Identifier: DOID:0111334
Synonyms: LEPD; leptin deficiency; leptin deficiency or dysfunction; leptin dysfunction; nonsyndromic morbid obesity 1; obesity due to congenital leptin deficiency
Parent terms: is a autosomal recessive disease; is a physical disorder; is a morbid obesity; is a syndrome; is a inherited metabolic disorder
Evidence codes: IEA electronic annotation

Associated genes (2):
- lep.L (leptin L homeolog): implicated via orthology, IEA based on LEP (Hsa)
- lep.S (leptin S homeolog): implicated via orthology, IEA based on LEP (Hsa)
